LINC01816
Homo sapiens, Enrichr library lncHUB lncRNA Co-Expression

Set type: genes whose expression correlates most with the named gene across public RNA-seq samples
Resource: https://amp.pharm.mssm.edu/lnchub/

Genes (100):
- ABHD1 (abhydrolase domain containing 1)
- ACOT13 (acyl-CoA thioesterase 13)
- AGBL5 (AGBL carboxypeptidase 5)
- ALKBH2 (alkB homolog 2, alpha-ketoglutarate dependent dioxygenase)
- ANKRD13C-DT (ANKRD13C divergent transcript)
- APOC4 (apolipoprotein C4)
- BANF1 (barrier to autointegration nuclear assembly factor 1)
- BOLA1 (bolA family member 1)
- BPHL (biphenyl hydrolase like)
- C11orf71 (chromosome 11 open reading frame 71)
- C17orf100 (chromosome 17 open reading frame 100)
- C1orf53 (chromosome 1 open reading frame 53)
- C8orf82 (chromosome 8 open reading frame 82)
- CATSPERH (catsper channel auxiliary subunit eta)
- CBS (cystathionine beta-synthase)
- CCDC142 (coiled-coil domain containing 142)
- CCDC167 (coiled-coil domain containing 167)
- CHCHD5 (coiled-coil-helix-coiled-coil-helix domain containing 5)
- COA4 (cytochrome c oxidase assembly factor 4 homolog)
- CUTA (cutA divalent cation tolerance homolog)
- DCXR (dicarbonyl and L-xylulose reductase)
- DDT (D-dopachrome tautomerase)
- DDTL (D-dopachrome tautomerase like)
- DNAJC30 (DnaJ heat shock protein family (Hsp40) member C30)
- DNPH1 (2'-deoxynucleoside 5'-phosphate N-hydrolase 1)
- DPM3 (dolichyl-phosphate mannosyltransferase subunit 3, regulatory)
- ELP5 (elongator acetyltransferase complex subunit 5)
- EMC6 (ER membrane protein complex subunit 6)
- ENDOG (endonuclease G)
- ERI3 (ERI1 exoribonuclease family member 3)
- FAHD2A (fumarylacetoacetate hydrolase domain containing 2A)
- FMC1 (formation of mitochondrial complex V assembly factor 1)
- FOXRED1 (FAD dependent oxidoreductase domain containing 1)
- FTCDNL1 (formiminotransferase cyclodeaminase N-terminal like)
- FUOM (fucose mutarotase)
- GALK1 (galactokinase 1)
- GAMT (guanidinoacetate N-methyltransferase)
- GCDH (glutaryl-CoA dehydrogenase)
- GCSH (glycine cleavage system protein H)
- GEMIN6 (gem nuclear organelle associated protein 6)
- GLRX5 (glutaredoxin 5)
- GPANK1 (G-patch domain and ankyrin repeats 1)
- HINT2 (histidine triad nucleotide binding protein 2)
- HSPB9 (heat shock protein family B (small) member 9)
- HTRA2 (HtrA serine peptidase 2)
- INO80B (INO80 complex subunit B)
- INO80B-WBP1 (INO80B-WBP1 readthrough (NMD candidate))
- KLF15 (KLF transcription factor 15)
- LOC102724560 (cystathionine beta-synthase like)
- LRRC20 (leucine rich repeat containing 20)
- MOSPD3 (motile sperm domain containing 3)
- MRPL38 (mitochondrial ribosomal protein L38)
- MRPL46 (mitochondrial ribosomal protein L46)
- MRPL53 (mitochondrial ribosomal protein L53)
- MRPS11 (mitochondrial ribosomal protein S11)
- MST1 (macrophage stimulating 1)
- NAA38 (N-alpha-acetyltransferase 38, NatC auxiliary subunit)
- NDUFAF8 (NADH:ubiquinone oxidoreductase complex assembly factor 8)
- NDUFS8 (NADH:ubiquinone oxidoreductase core subunit S8)
- NR1I3 (nuclear receptor subfamily 1 group I member 3)
- NTHL1 (nth like DNA glycosylase 1)
- OCEL1 (occludin/ELL domain containing 1)
- OST4 (oligosaccharyltransferase complex subunit 4, non-catalytic)
- PCYT2 (phosphate cytidylyltransferase 2, ethanolamine)
- PEMT (phosphatidylethanolamine N-methyltransferase)
- PEX39 (peroxisomal biogenesis factor 39)
- POLR2F (RNA polymerase II, I and III subunit F)
- POLR2I (RNA polymerase II subunit I)
- POLR2J (RNA polymerase II subunit J)
- PRADC1 (protease associated domain containing 1)
- PROC (protein C, inactivator of coagulation factors Va and VIIIa)
- PRR3 (proline rich 3)
- PTRHD1 (peptidyl-tRNA hydrolase domain containing 1)
- PXMP2 (peroxisomal membrane protein 2)
- RFNG (RFNG O-fucosylpeptide 3-beta-N-acetylglucosaminyltransferase)
- RNF208 (ring finger protein 208)
- RNF5 (ring finger protein 5)
- RTKN (rhotekin)
- SCAND1 (SCAN domain containing 1)
- SIRT5 (sirtuin 5)
- SLC27A5 (solute carrier family 27 member 5)
- SLC33A2 (solute carrier family 33 member 2)
- SOX12 (SRY-box transcription factor 12)
- TACO1 (translational activator of cytochrome c oxidase I)
- TAF6L (TATA-box binding protein associated factor 6 like)
- TCEA2 (transcription elongation factor A2)
- THAP8 (THAP domain containing 8)
- TIMM8B (translocase of inner mitochondrial membrane 8 homolog B)
- TMCO6 (transmembrane and coiled-coil domains 6)
- TMEM177 (transmembrane protein 177)
- TMEM223 (transmembrane protein 223)
- TMEM256 (transmembrane protein 256)
- UFSP1 (UFM1 specific peptidase 1)
- USE1 (unconventional SNARE in the ER 1)
- VAX2 (ventral anterior homeobox 2)
- VPS37D (VPS37D subunit of ESCRT-I)
- ZFPL1 (zinc finger protein like 1)
- ZMAT5 (zinc finger matrin-type 5)
- ZNF414 (zinc finger protein 414)
- ZNHIT1 (zinc finger HIT-type containing 1)
